CYP4F11 (Homo sapiens): relations recorded in curated interaction databases

CYP4F11 interacts with HNF4A (BIND) [PMID 14988562]; HNRNPL (BioGRID) [PMID 28611215]; MESD (IntAct/BioGRID) [PMID 32296183]; POT1 (IntAct/BioGRID) [PMID 21988832]; TRIM67 (BioGRID) [PMID 36215168]; ZRANB1 (BioGRID) [PMID 35944360].